Disease: congenital heart defects, dysmorphic facial features, and intellectual developmental disorder
Species: Mus musculus
Database: Alliance of Genome Resources disease annotations
Description: A syndrome characterized by congenital heart defects, dysmorphic facial features, and impaired intellectual developmental that has material basis in heterozygous mutation in the CDK13 gene on chromosome 7p14.1.
Identifier: DOID:0112247
Synonyms: CDK13-Related CHDFIDD; CDK13-RELATED CONDITION; CDK13-Related Disorder; CHDFIDD
Parent terms: is a autosomal dominant disease; is a intellectual disability; is a congenital heart disease; is a syndrome; is a Facies; is a Developmental Disabilities; is a Craniofacial Abnormalities
Evidence codes: IEA electronic annotation; TAS traceable author statement

Associated genes (1):
- Cdk13 (cyclin dependent kinase 13): implicated, TAS (Cdk13<tm1a(EUCOMM)Hmgu>) PMID:31440507 | implicated via orthology, IEA based on CDK13 (Hsa)
